# receptor signaling protein tyrosine kinase inhibitor activity

Organism: Bos taurus
Source: Gene Ontology annotations
Aspect: molecular function
Evidence codes: ISS sequence or structural similarity

Stops, prevents or reduces the activity of a receptor signaling protein tyrosine kinase.

Genes annotated directly (1):
- HYAL2 (hyaluronidase 2): enables, ISS

Identifier: GO:0030294
Synonyms: receptor signalling protein tyrosine kinase inhibitor activity
Parent terms: is a protein tyrosine kinase inhibitor activity
